adenohypophysis development
Danio rerio, FishEnrichr library Phenotype GeneRIF Predicted zscore

Set type: genes predicted for the term from their co-expression with genes already linked to it

Genes (98):
ajuba, alcamb, ascl1b, bhlha15, boc, cct2, cdh2, cdkn1ca, cdon, col18a1a, col4a5, cxcl12b, dla, dld, dlx1a, dlx2a, dlx3b, dlx5a, dtnba, dusp6, e2f7, efnb2b, ephb4b, ewsr1a, fev,
fezf2, fgf4, fgf8a, foxa2, foxc1a, fzd7a, gata5, gbx2, gh1, gli2b, gpc4, gsc, her2, her8a, hes1, hey1, hmx1, hoxd4a, hspb11, igf2bp1, isl2a, ism1, jam3b, lamb1a, lfng,
lft1, mecp2, mef2ca, meis1b, meis3, meox1, mnx1, myf5, naca, neurog1, nkx2.7, nog1, nr2e1, nrarpa, otpb, otx2b, pcdh18b, pdx1, pes1, pitx3, plod1a, ppp2r3a, prl, rax, rpl22,
rpl22l1, rpl36, rps19, ryr1a, sec31a, selenoh, serpinh1b, six3b, smad1, smo, smtlb, sox2, sp9, sulf1, tfap2a, vdac2, vgll4b, wls, wnt5b, yap1, ybx1, zeb1b, znf503
